forebrain astrocyte development
Homo sapiens, Gene Ontology annotations

The process aimed at the progression of an astrocyte that resides in the forebrain, from initial commitment of the cell to its fate, to the fully functional differentiated cell. An astrocyte is the most abundant type of glial cell. Astrocytes provide support for neurons and regulate the environment in which they function.

Identifier: GO:0021897
Parent terms: is a astrocyte development; part of forebrain astrocyte differentiation
Aspect: biological process
Evidence codes: ISS sequence or structural similarity

Genes annotated directly (1):
- NF1 (neurofibromin 1): involved in, ISS
